GO term: myostimulatory hormone activity
Species: Drosophila melanogaster
Database: Gene Ontology annotations
Description: The action characteristic of myostimulatory hormone, a peptide hormone that stimulates muscle contraction.
Identifier: GO:0016084
Parent terms: is a hormone activity
Aspect: molecular function
Evidence codes: IDA direct assay; IMP mutant phenotype

Genes annotated directly (2):
- Capa (Capability): enables, IMP PMID:11959669
- Hug (Hugin): enables, IDA PMID:12204246
